Organism: Homo sapiens
Source: Human Phenotype Ontology gene annotations

Genes with this phenotype in their diseases (2):
- NAGA (alpha-N-acetylgalactosaminidase): alpha-N-acetylgalactosaminidase deficiency type 1 (OMIM:609241); alpha-N-acetylgalactosaminidase deficiency type 2 (OMIM:609242)
- NEU1 (neuraminidase 1): Sialidosis type 1 (ORPHA:812, very frequent); sialidosis type 2 (OMIM:256550)

Phenotype: Increased urinary O-linked sialopeptides
Excretion of peptides conjugated to sialic acid in the urine.
Identifier: HP:0003461
Parent terms: is a Glycopeptiduria
